Fatty Liver
Homo sapiens, miEAA, miRWalk Diseases mature

microRNAs (3):
- hsa-miR-10b-5p
- hsa-miR-296-5p
- hsa-miR-122-5p
